Compound: VERAPAMIL
Species: Homo sapiens
Database: DSigDB
Evidence: PubChem bioassay activity

Targets (1):
- TDP1 (tyrosyl-DNA phosphodiesterase 1): Potency 20.5425 uM; Potency 26.6086 uM
